Familial isolated congenital asplenia ORPHA:101351
Homo sapiens, Enrichr library Orphanet Augmented 2021

Set type: genes associated with a disease
Resource: http://www.orphadata.org/

Genes (102):
- AHCY (adenosylhomocysteinase)
- AURKB (aurora kinase B)
- BIRC5 (baculoviral IAP repeat containing 5)
- BTF3 (basic transcription factor 3)
- C19orf48P (chromosome 19 open reading frame 48, pseudogene)
- C1QBP (complement C1q binding protein)
- CBX2 (chromobox 2)
- CCNB1 (cyclin B1)
- CCT2 (chaperonin containing TCP1 subunit 2)
- CCT3 (chaperonin containing TCP1 subunit 3)
- CCT4 (chaperonin containing TCP1 subunit 4)
- CCT6A (chaperonin containing TCP1 subunit 6A)
- CCT7 (chaperonin containing TCP1 subunit 7)
- CCT8 (chaperonin containing TCP1 subunit 8)
- CDC20 (cell division cycle 20)
- CDC25A (cell division cycle 25A)
- CDC45 (cell division cycle 45)
- CDCA5 (cell division cycle associated 5)
- CDK4 (cyclin dependent kinase 4)
- CENPA (centromere protein A)
- CENPH (centromere protein H)
- CKS1B (CDC28 protein kinase regulatory subunit 1B)
- EEF1G (eukaryotic translation elongation factor 1 gamma)
- EIF3I (eukaryotic translation initiation factor 3 subunit I)
- EIF4A1 (eukaryotic translation initiation factor 4A1)
- EIF5A (eukaryotic translation initiation factor 5A)
- FBL (fibrillarin rRNA 2'-O-methyltransferase)
- FEN1 (flap structure-specific endonuclease 1)
- ILF2 (interleukin enhancer binding factor 2)
- IMPDH2 (inosine monophosphate dehydrogenase 2)
- KIF2C (kinesin family member 2C)
- LMNB2 (lamin B2)
- LSM4 (LSM4 homolog, U6 small nuclear RNA and mRNA degradation associated)
- MCM2 (minichromosome maintenance complex component 2)
- MCM3 (minichromosome maintenance complex component 3)
- MCM7 (minichromosome maintenance complex component 7)
- MRPL11 (mitochondrial ribosomal protein L11)
- MYBL2 (MYB proto-oncogene like 2)
- NCAPD2 (non-SMC condensin I complex subunit D2)
- NHP2 (NHP2 ribonucleoprotein)
- NKX2-5 (NK2 homeobox 5)
- NME2 (NME/NM23 nucleoside diphosphate kinase 2)
- NONO (non-POU domain containing octamer binding)
- NOP56 (NOP56 ribonucleoprotein)
- NPM1 (nucleophosmin 1)
- NPM3 (nucleophosmin/nucleoplasmin 3)
- PA2G4 (proliferation-associated 2G4)
- PCNA (proliferating cell nuclear antigen)
- PHB1 (prohibitin 1)
- PHB2 (prohibitin 2)
- PPIA (peptidylprolyl isomerase A)
- PPM1G (protein phosphatase, Mg2+/Mn2+ dependent 1G)
- PRMT1 (protein arginine methyltransferase 1)
- PTTG1 (PTTG1 regulator of sister chromatid separation, securin)
- RACK1 (receptor for activated C kinase 1)
- RAN (RAN, member RAS oncogene family)
- RANBP1 (RAN binding protein 1)
- RCC1 (regulator of chromosome condensation 1)
- RNASEH2A (ribonuclease H2 subunit A)
- RPL10A (ribosomal protein L10a)
- RPL12 (ribosomal protein L12)
- RPL13A (ribosomal protein L13a)
- RPL14 (ribosomal protein L14)
- RPL24 (ribosomal protein L24)
- RPL27 (ribosomal protein L27)
- RPL29 (ribosomal protein L29)
- RPL32 (ribosomal protein L32)
- RPL35 (ribosomal protein L35)
- RPL4 (ribosomal protein L4)
- RPL5 (ribosomal protein L5)
- RPL6 (ribosomal protein L6)
- RPL7A (ribosomal protein L7a)
- RPL8 (ribosomal protein L8)
- RPLP0 (ribosomal protein lateral stalk subunit P0)
- RPS10 (ribosomal protein S10)
- RPS17 (ribosomal protein S17)
- RPS18 (ribosomal protein S18)
- RPS19 (ribosomal protein S19)
- RPS2 (ribosomal protein S2)
- RPS3 (ribosomal protein S3)
- RPS4X (ribosomal protein S4 X-linked)
- RPS5 (ribosomal protein S5)
- RPS7 (ribosomal protein S7)
- RPS8 (ribosomal protein S8)
- RPSA (ribosomal protein SA)
- RUVBL1 (RuvB like AAA ATPase 1)
- RUVBL2 (RuvB like AAA ATPase 2)
- SAE1 (SUMO1 activating enzyme subunit 1)
- SHMT2 (serine hydroxymethyltransferase 2)
- SNRPB (small nuclear ribonucleoprotein polypeptides B and B1)
- SNRPC (small nuclear ribonucleoprotein polypeptide C)
- SNRPD2 (small nuclear ribonucleoprotein D2 polypeptide)
- SSRP1 (structure specific recognition protein 1)
- STOML2 (stomatin like 2)
- TEDC2 (tubulin epsilon and delta complex 2)
- TRAIP (TRAF interacting protein)
- TUBB (tubulin beta class I)
- TWNK (twinkle mtDNA helicase)
- UBE2S (ubiquitin conjugating enzyme E2 S)
- UBE2T (ubiquitin conjugating enzyme E2 T)
- XRCC6 (X-ray repair cross complementing 6)
- ZWINT (ZW10 interacting kinetochore protein)
